Organism: Xenopus tropicalis
Source: Alliance of Genome Resources disease annotations
Evidence codes: IEA electronic annotation

Associated genes (1):
- rbm28 (RNA binding motif protein 28): implicated via orthology, IEA based on RBM28 (Hsa), rbm-28 (Cel)

Disease: alopecia, neurologic defects, and endocrinopathy syndrome
A syndrome characterized by alopecia, neurologic defects, and endocrinopathy that has material basis in homozygous or compound heterozygous mutation in the RBM28 gene on chromosome 7q32.1.
Identifier: DOID:0112244
Synonyms: alopecia-progressive neurological defect-endocrinopathy syndrome; ANES; ANE syndrome; RBM28-related condition
Parent terms: is a autosomal recessive disease; is a intellectual disability; is a syndrome; is a endocrine system disease; is a alopecia
